transition metal ion transmembrane transporter activity
Caenorhabditis elegans, Gene Ontology annotations

Enables the transfer of transition metal ions from one side of a membrane to the other. A transition metal is an element whose atom has an incomplete d-subshell of extranuclear electrons, or which gives rise to a cation or cations with an incomplete d-subshell. Transition metals often have more than one valency state. Biologically relevant transition metals include vanadium, manganese, iron, copper, cobalt, nickel, molybdenum and silver.

Identifier: GO:0046915
Parent terms: is a metal ion transmembrane transporter activity
Child terms with annotated genes: copper ion transmembrane transporter activity (9); iron ion transmembrane transporter activity (6); manganese ion transmembrane transporter activity (5); zinc ion transmembrane transporter activity (17); cadmium ion transmembrane transporter activity (1)
Aspect: molecular function
Evidence codes: ISS sequence or structural similarity

Genes annotated directly (3):
- smf-3 (NRAMP-like transporter smf-3): enables, ISS PMID:19924247
- smf-2 (NRAMP-like transporter smf-2): enables, ISS PMID:19924247
- smf-1 (NRAMP-like transporter smf-1): enables, ISS PMID:19924247

Further genes annotated to more specific terms (32):
cdf-1 cdf-2 chca-1 F27C1.2 F31E8.4 F58G6.3 F58G6.7 fpn-1.1 fpn-1.2 hmt-1 K12C11.3 K12C11.6 K12C11.7 pmr-1 slc-25A37 slc-30A5 ttm-1 Y54F10AL.1 Y58A7A.1 zipt-1 zipt-11 zipt-13 zipt-15 zipt-16 zipt-17
zipt-2.1 zipt-2.2 zipt-2.3 zipt-2.4 zipt-3 zipt-7.1 zipt-7.2
